alpha-beta t cell differentiation involved in immune response
Homo sapiens, Harmonizome dataset GO Biological Process Annotations

The process in which an antigenically naive alpha-beta T cell acquires the specialized features of an effector, regulatory, or memory T cell during an immune response. Effector T cells include cells which provide T cell help or exhibit cytotoxicity towards other cells. (Gene Ontology, GO_0002293)

Link: http://amigo.geneontology.org/amigo/term/GO:0002293
Set type: biological process
Association: gene-biological process associations from curated gene annotations
Measurement: association by literature curation

Genes (18):
- ATP7A (ATPase copper transporting alpha)
- BATF (basic leucine zipper ATF-like transcription factor)
- BCL3 (BCL3 transcription coactivator)
- EOMES (eomesodermin)
- FOXP1 (forkhead box P1)
- GATA3 (GATA binding protein 3)
- IFNG (interferon gamma)
- IL12B (interleukin 12B)
- IL18R1 (interleukin 18 receptor 1)
- IL4 (interleukin 4)
- LEF1 (lymphoid enhancer binding factor 1)
- PTGER4 (prostaglandin E receptor 4)
- RC3H1 (ring finger and CCCH-type domains 1)
- RC3H2 (ring finger and CCCH-type domains 2)
- RELB (RELB proto-oncogene, NF-kB subunit)
- RORA (RAR related orphan receptor A)
- RORC (RAR related orphan receptor C)
- SEMA4A (semaphorin 4A)
